Fibroblasts, Embryonic stem cells
Homo sapiens, singleCellBase

Subtypes: Adipogenic MSC/Fib; Chondrogenic MSC/Fib; MSC/Fib; Cycling MSC/Fib; MyoFib
Papers: Defifining the Teratoma as a Model for Multi-lineage Human Development
Tissue: Embryonic stem cells

Markers, PMID 33152263 (3):
SHOX2 THY1 ITM2A

Markers, PMID 33152263 (3):
COL2A1, SOX9, THY1

Markers, PMID 33152263 (2):
THY1, COL14A1

Markers, PMID 33152263 (2):
HMGB2, THY1

Markers, PMID 33152263 (2):
COL15A1 THY1
